GO term: amine metabolic process
Species: Macaca mulatta
Database: Gene Ontology annotations
Description: The chemical reactions and pathways involving any organic compound that is weakly basic in character and contains an amino or a substituted amino group. Amines are called primary, secondary, or tertiary according to whether one, two, or three carbon atoms are attached to the nitrogen atom.
Identifier: GO:0009308
Synonyms: amine metabolism; cellular amine metabolic process
Parent terms: is a metabolic process
Child terms with annotated genes: biogenic amine metabolic process (37); ethanolamine metabolic process (2); amine biosynthetic process (24); amine catabolic process (10)
Aspect: biological process
Evidence codes: IBA biological aspect of ancestor; IEA electronic annotation

Genes annotated directly (5):
- AOC1 (amine oxidase copper containing 1): involved in, IEA
- AOC2 (amine oxidase copper containing 2): involved in, IEA; IBA
- INMT (indolethylamine N-methyltransferase): involved in, IEA
- LOC708053 (amine oxidase [copper-containing] 3): involved in, IEA; IBA
- VCAM1 (vascular cell adhesion molecule 1): involved in, IEA

Further genes annotated to more specific terms (39):
- A0A1D5QW44
- A0A5F8AC01
- ALPL (alkaline phosphatase, biomineralization associated)
- AMD1 (adenosylmethionine decarboxylase 1)
- AZIN1 (antizyme inhibitor 1)
- AZIN2 (antizyme inhibitor 2)
- COMT (catechol-O-methyltransferase)
- DAO (D-amino acid oxidase)
- DBH (dopamine beta-hydroxylase)
- DDC (dopa decarboxylase)
- DHPS (deoxyhypusine synthase)
- DMGDH (dimethylglycine dehydrogenase)
- EDNRA (endothelin receptor type A)
- GCH1 (GTP cyclohydrolase 1)
- GDE1 (glycerophosphodiester phosphodiesterase 1)
- HDC (histidine decarboxylase)
- INSM1 (INSM transcriptional repressor 1)
- LOC703857 (histamine N-methyltransferase-like)
- LOC705256 (antizyme inhibitor 2-like)
- LRTOMT (leucine rich transmembrane and O-methyltransferase domain containing)
- MAOA (monoamine oxidase A)
- MAOB (monoamine oxidase B)
- METTL13 (methyltransferase 13, eEF1A N-terminus and K55)
- MTG1 (mitochondrial ribosome associated GTPase 1)
- OAZ1 (ornithine decarboxylase antizyme 1)
- OAZ2 (ornithine decarboxylase antizyme 2)
- ODC1 (ornithine decarboxylase 1)
- PNMT (phenylethanolamine N-methyltransferase)
- PRG3 (proteoglycan 3, pro eosinophil major basic protein 2)
- RNF180 (ring finger protein 180)
- SAT1 (spermidine/spermine N1-acetyltransferase 1)
- SAT2 (spermidine/spermine N1-acetyltransferase family member 2)
- SATL1 (spermidine/spermine N1-acetyl transferase like 1)
- SLC1A1 (solute carrier family 1 member 1)
- SMOX (spermine oxidase)
- SMS (spermine synthase)
- SRM (spermidine synthase)
- TGFB2 (transforming growth factor beta 2)
- TH (tyrosine hydroxylase)
